# tryptophan metabolic pathway

Organism: Homo sapiens
Source: Rat Genome Database Pathway Ontology annotations
Evidence codes: EXP inferred from experiment; IEA electronic annotation; ISO sequence orthology

Those metabolic reactions that are involved in the synthesis, utilization and/or degradation of tryptophan - a dietary essential amino acid and precursor for several important compounds. Along with phenylalanine and tyrosine, it is one of the three aromatic amino acids.

Genes annotated directly (5):
- KYNU (kynureninase): EXP from SMPDB; IEA from KEGG; ISO PMID:3400092; 2 more
- KMO (kynurenine 3-monooxygenase): EXP from SMPDB; IEA from KEGG; ISO PMID:3400092; 1 more
- IDO1 (indoleamine 2,3-dioxygenase 1): EXP from SMPDB; IEA from KEGG; ISO PMID:3400092
- AADAT (aminoadipate aminotransferase): EXP from SMPDB; IEA from KEGG; ISO PMID:3400092; 1 more
- TDO2 (tryptophan 2,3-dioxygenase): EXP from SMPDB; IEA from KEGG; ISO PMID:3400092; 1 more

Genes annotated directly: EXP from SMPDB; IEA from KEGG (14):
- INMT (indolethylamine N-methyltransferase)
- ASMT (acetylserotonin O-methyltransferase)
- AFMID (arylformamidase)
- WARS2 (tryptophanyl tRNA synthetase 2, mitochondrial)
- AANAT (aralkylamine N-acetyltransferase)
- ALDH2 (aldehyde dehydrogenase 2 family member)
- DDC (dopa decarboxylase)
- CAT (catalase)
- CYP1A1 (cytochrome P450 family 1 subfamily A member 1)
- HAAO (3-hydroxyanthranilate 3,4-dioxygenase)
- WARS1 (tryptophanyl-tRNA synthetase 1)
- TPH1 (tryptophan hydroxylase 1)
- AOX1 (aldehyde oxidase 1)
- ACMSD (aminocarboxymuconate semialdehyde decarboxylase)

Genes annotated directly: IEA from KEGG (23):
ACAT1 ACAT2 ALDH1B1 ALDH3A2 ALDH7A1 ALDH9A1 AOC1 CYP1A2 CYP1B1 ECHS1 EHHADH GCDH HADH HADHA IDO2 IL4I1 KYAT1 KYAT3 MAOA MAOB OGDH OGDHL TPH2

Further genes annotated to more specific terms (1):
GOT2

Identifier: PW:0000054
Parent terms: is a hydrophobic amino acid metabolic pathway; is a amino acid metabolic pathway (KEGG)
Child terms with annotated genes: tryptophan degradation pathway (12)
